Gene set: mir140
Species: Homo sapiens
Database: Harmonizome dataset GeneRIF Biological Term Annotations
Set type: biological term
Association: gene-biological term associations from literature-supported statements describing functions of genes
Measurement: association by literature curation

Genes (20):
TGFB1, MIR140, IGFBP5, DNMT1, NFATC4, MIR126, MIR675, BMP2, SOX6, SOX5, SOX9, ESR1, IL1B, MMP13, TNF, IGF1R, TNFSF11, SOX2, SMAD3, MIR27A
